TG(20:4(8Z,11Z,14Z,17Z)/22:6(4Z,7Z,10Z,13Z,16Z,19Z)/o-18:0)
Homo sapiens, Harmonizome dataset HMDB Metabolites of Enzymes

Link: http://www.hmdb.ca/metabolites/HMDB55680
Set type: metabolite
Association: protein-metabolite associations by manual literature curation
Measurement: association by literature curation

Genes (34):
APOA5, MOGAT1, LIPE, MGLL, LIPA, PLB1, PNLIP, APOA4, LPL, MOGAT3, PNLIPRP1, APOE, MOGAT2, CPT2, CEL, P4HB, CES1, LIPF, APOB, MTTP, CPT1A, PNPLA4, LIPC, DGAT1, APOC3,
SLC27A1, APOA1, DGAT2, CD36, PNLIPRP2, CETP, LIPG, PNPLA3, CPT1B
